interleukin-12 alpha subunit binding
Mus musculus, Gene Ontology annotations

Binding to the alpha subunit of interleukin-12.

Identifier: GO:0042164
Synonyms: CLMFp35 binding; IL-12A binding; IL-12p35 binding; NKSFp35 binding
Parent terms: is a interleukin-12 binding
Aspect: molecular function
Evidence codes: IBA biological aspect of ancestor; IEA electronic annotation; IPI physical interaction; ISO sequence orthology

Genes annotated directly (1):
- Il12b (interleukin 12b): enables, IPI with Il12a (has input Il12a) PMID:15220916; IBA; ISO; IEA
